Aggressive Periodontitis
Homo sapiens, Harmonizome dataset HuGE Navigator Gene-Phenotype Associations

A periodontitis that is characterized by rapid attachment loss and bone destruction in the presence of little local factors such as dental plaque and dental calculus resulting in inflammation and a loss of periodontium. (Human Disease Ontology, DOID_1474)

Set type: phenotype
Association: gene-phenotype associations by automated GWAS curation
Measurement: genetic association by text-mining

Genes (57):
ACE, AGT, AGTR1, BRINP3, C5, CCL2, CCR2, CD14, CD28, CDKN2B-AS1, CKAP2L, CTLA4, CXCL8, CYBA, DEFB1, ESR1, FCAR, FCGR2A, FCGR3A, FCGR3B, FGB, FPR1, GLT6D1, HLA-B, HLA-DQA1,
HLA-DQB1, HLA-DRB1, IFNG, IL10, IL12B, IL13, IL18, IL1A, IL1B, IL1R1, IL1RN, IL2, IL4, IL6, LTF, MMP1, MMP3, MMP8, MMP9, MPO, MUC7, PTGS2, S100A8, SELE, STAT1,
TGFB1, TLR2, TLR4, TNF, TNFRSF1A, TNFRSF1B, VDR
